microRNA set: TCA Cycle Nutrient Utilization and Invasiveness of Ovarian Cancer
Species: Homo sapiens
Database: miEAA, miRPathDB WikiPathways mature

microRNAs (16):
hsa-miR-6789-3p, hsa-miR-519d-3p, hsa-miR-30a-5p, hsa-miR-17-5p, hsa-miR-20a-5p, hsa-miR-371b-3p, hsa-miR-125a-5p, hsa-miR-21-5p, hsa-miR-200a-3p, hsa-miR-20b-5p, hsa-miR-106b-5p, hsa-miR-125b-5p, hsa-miR-181a-5p, hsa-miR-132-3p, hsa-miR-9-3p, hsa-miR-550a-3p
